Organism: Mus musculus
Source: miEAA, NPInter mature

microRNAs (6):
- mmu-miR-140-3p
- mmu-miR-342-3p
- mmu-miR-466f-3p
- mmu-miR-466i-3p
- mmu-miR-484
- mmu-miR-742-3p

microRNA set: Tmem201
